# ZBTB8B (zinc finger and BTB domain containing 8B)

Organism: Homo sapiens
Source: DoRothEA, low-confidence levels D and E
Confidence scale: A (highest, curated) to E (lowest, predicted from motifs or co-expression)

Confidence E, positive mode of regulation (311):
TEN1-CDK3, NPIPB5, ZNF793, KLC3, IZUMO2, LENG8, GRIPAP1, CASP2, ANAPC2, ATCAY, EPCIP, ZNF248, RBM4, RNF44, NPIPA7, CFAP97D1, PRR3, MZF1, RBM5, LRIG2, SLC71A3P, CFAP92, CDK5RAP3, WDR73, KIAA2012,
GABRG3, KHDC4, ZNF133, CFAP44, ZNF587, SLC13A5, NUGGC, CDH3, MAP3K15, DHX34, SEPTIN14, PRMT8, HNRNPH1, TRIM38, SCLY, MIR9-1HG, UNC80, LRP5L, TMIGD2, ZNF506, DPH7, CARINH, RBM14-RBM4, SLC7A14, GPR173,
CLK3, RPAIN, ZSWIM8, BRF1, POGZ, CCDC30, PTOV1, MSH5, NPFFR1, MAS1, RNASE10, TRIM72, VSIG1, TSC2, PIDD1, GRK2, AP1G2, TMEM63A, ATP10B, TJAP1, MDM4, MCF2L2, MYO15B, TAS2R5, POLR2J3,
IFT140, GSG1, WDR37, PHYKPL, RHD, DOC2A, CA5A, TLL2, MAPK8IP3, RNFT2, JMJD7-PLA2G4B, MFSD2B, CUL9, OGT, PKD2L2, AKAP17A, PRPF39, CYP2D6, IAPP, EBLN2, CFAP54, GGA3, DNHD1, ZNF814, DYDC1,
TNRC6B, SPDYE1, RNF166, XRCC3, SLC36A2, PIGG, SLC52A1, KIAA0319L, DIDO1, ATXN7, WNT7B, UNK, SULT1B1, FSD1, MED12, B3GNT6, CCNL2, ZKSCAN1, SYCP3, PABPN1, HES2, CCDC62, STAG3, STRADA, DRAXIN,
SLC9A4, CCDC200, KLC1, AGO3, LRCH4, DNAJC22, AGAP4, U2AF1, ATXN3, ACIN1, CEP131, PCDH11X, WDR90, TMEM212, ZC3H11D, KCTD19, DISP2, NPAP1, FER1L5, CSAD, TTLL3, KMT5C, MED23, SUGP2, GSDMB,
TVP23A, COX6B2, DMTF1, LRRC37A, C15orf40, ZNF276, DIP2A, SAFB, THOC1, HYPK, ADGRF1, CELSR3, STX16, CPT1B, NPIPB4, MYLK3, B4GALNT2, MATR3, POLG2, KCNA7, HAP1, FSD2, CNR2, EXD1, PTCD3,
IRF3, H4C16, EPPIN, MTF2, TRMU, MAU2, SLC23A1, SERPINA10, PNISR, SPIB, TMEM266, L3MBTL1, EIF2B5, DIS3L2, UBAP2, OSBPL2, SLC60A2, RBM33, ERVW-1, XKR4, KANSL1, NPHS1, RAB3B, MGAT4C, SPDYE5,
ARHGEF1, SEC14L4, MSANTD1, TMEM52B, LRRC74B, HECTD4, CLASRP, ATAD2B, VPS53, PDE6A, C15orf62, ANKS4B, MBD1, FAM9C, HHLA1, ADAM32, PROSER3, ASB3, FGF5, SAG, SMPD3, NPIPA1, CNOT3, GRM6, SFI1,
BOLL, SETD5, DNAJC5B, ZNF783, TVP23C, TRIM41, SGSM2, RASEF, CCDC198, TNK2, DNAAF1, ATG4B, TMEM45A, MS4A10, SAFB2, ZNF483, NISCH, PLAG1, H2BC26, ZNF91, SVOP, IFT172, NBPF9, PABPC1L, RHBG,
CBFA2T2, ZNF726, CCNT2, PHF8, SYTL1, SLC6A11, SNRNP70, NADSYN1, ZNF556, ATAT1, ANKZF1, ZNF808, PHKA2, SEC61A2, TUBGCP6, ZNF431, CARD14, WDR27, MIOX, SLC5A5, MIPOL1, MRPL38, SLC15A1, ACBD7, CFHR1,
SPNS1, PLCG1, CDRT4, TRIM52, SPP2, ARL6IP4, UBAP1L, MRNIP, HAUS5, DDX39B, MINK1, CDK11A, AKAP5, MYT1L, BCL2L14, KIR3DX1, MAB21L3, CROCC, FUT6, PIWIL1, RNF222, LPO, TRIM73, MUTYH, ANKHD1,
MAN2C1, UBN2, HPS4, CFAP74, SHISA9, SULT1A3, SPDYA, NPIPB3, SRRM1, FAM193B, ABCD4
